Transcription factor: FOXP1 (forkhead box P1)
Species: Homo sapiens
Database: ChEA3 tissue library, upper GI
Content: genes co-expressed with the factor in samples of this tissue

Co-expressed genes (300):
PLCE1, PCDHB1, PRRG3, SHOX, RIC8B, LCMT2, TPH1, SYT14, AC006509.7, SLC60A2P1, SCIN, BICC1, ARHGEF26, MYOG, PCDHGA10, ZNF26, SLC3A1, PPM1N, PLEKHA3, SLC2A4, RP11-617J18.1, SIX3, USP8, RP11-93O17.2, SDC3,
PLD5, ZNF268, SPATA17, FADS3, GCNT4, ME2, SCYL3, PCNX2, TTC39C, ZNF70, PPARA, NTNG1, OSBPL6, MIXL1, GBP1P1, DCD, NR6A1, PARD6B, WIPF3, ZBTB20, SINHCAFP3, SLC13A5, CACNA1A, RP11-38O23.4, RP11-229P13.2,
APOOL, TRIM41, GPM6A, MIA2, CDIN1, ZNF397, SLC30A7, CARD8, GTF2IP13, RP11-484L7.1, NPM1P40, GABBR2, FGF8, SPATA4, SRGAP1, RP11-694O4.1, RIT1, ARID3A, RP11-290O12.1, TRABD2A, RP11-179A10.2, ADAM17, RP11-325O24.5, MSR1, BMPR1B,
WDR43, RP5-994D16.11, MAFF, ZNF280B, RP11-354K4.1, SLX4IP, RDH11, CCNI2, NABP1, HEPACAM, GRIN2A, OR9Q1, AVL9, ZNHIT1, CTD-2062F14.2, RP11-628J14.1, CPEB1, SULT1A1, TMEM106B, TTC19, PRCP, ZNF426, HMGN1P14, GSTM3, NMD3,
FAM107A, KAT7, KLLN, MIMS1, ZNF414, RNASEH2B, CTD-2299E8.1, GJD2, RP11-154D6.2, TFDP2, GIGYF1, UBE2W, SENP5, LMOD3, PTEN, ATAD3C, TTC39B, GDPGP1, CADPS, AC008810.1, AL135745.1, HS3ST1, RPSAP48, PLA2G4C, KCNJ3,
CNNM2, SLITRK2, EYA1, TNRC6B, KLHL34, UBXN6, RP11-217O12.1, SRSF6, TIMM50, IREB2, NCALD, NEUROD2, BROX, BTBD9, MMAB, CHMP3, FGF12, B3GAT2, LRTM1, USF1, RP5-928E24.4, CAMK2B, MACC1, COX7B, ZNF302,
RP11-113I24.1, L2HGDH, DPP6, RP11-24B13.2, HNRNPA1P54, AC000367.1, DPPA4, RPGRIP1, MIX23, PDGFA, CHST5, YIPF4, BCDIN3D, TMTC3, SRGAP2B, BAP1, BTN3A2, UGT2B11, AC109486.1, MTHFD2P1, DCUN1D3, RIC3, CDH6, CHST12, SEZ6,
CRB1, MLLT3, SOCS2, CD47, IL5RA, GPR85, ANKRD1, ZNF100, RP4-569D19.5, REX1BD, ZNF7, CNTLN, ZNF83, CNKSR2, MTO1, RP11-480O10.2, ASB3, FBXL18, BTBD7P1, FBXO33, SOX11, ADH6, GMFB, TULP4, NKX3-1,
ZSWIM1, EEF1A1P31, HTATSF1P1, PGBD4, SLC24A2, PIAS2, LRRC69, UBTFL9, ZNF688, KANK1, EMX2, NOG, ESRRB, HS3ST3B1, RAD54L2, SLITRK4, SENP7, RBM22P2, GTF2H5, LMO3, PDK1, HSPA4, MTND1P23, COL8A1, ATP5F1A,
EFR3B, MAEA, SENP2, RGS12, ASB8, PLA2R1, RNF152, SCAND2P, SPG7, RP13-93L13.2, KIAA1210, NEGR1, FGF23, RPS3AP46, ERBB3, ZNF557, SAG, AC004057.1, MRPS23, BZW1, AC008914.1, RPS14P4, ARID5B, LYPD4, GPM6B,
ITGAX, ANK3, COL19A1, DSEL, APOBEC3D, RYR3, RP11-334E6.2, PRRT2, RGS16, PPM1K, SCLY, SLC25A48, PSMB9, ZNF121, PCDHA5, UBE2D4, LLNLF-187D8.1, C10orf67, FAM124A, ORC6, SSH1, CPB1, RILPL1, PAX5, TOX4,
RP11-331N16.1, NAALADL2, MAST4, TTC28, RP3-455H14.1, LYRM1, DNMT3A, RAD51C, ZNF527, ZBTB8A, SP100, HNRNPA1P40, PTGIR, TMEM144, WNT3, TNFRSF13C, DNAJB5P1, CNOT7, TTC7B, AC073476.1, CA14, RAD52, RAPGEF4, ZNG1C, EML6
